Organism: Xenopus laevis
Source: Alliance of Genome Resources disease annotations
Evidence codes: IEA electronic annotation

Associated genes (1):
- ofd1.L: implicated via orthology, IEA based on OFD1 (Hsa)

Disease: orofaciodigital syndrome I
An orofaciodigital syndrome that is characterized by malformations of the face, oral cavity, and digits, has material basis in X-linked dominant inheritance of the OFD1 gene with lethality in males and is associated with polycystic kidney disease.
Identifier: DOID:0060316
Synonyms: OFD1; OFDS I; oral-facial-digital syndrome, type 1; oral facial digital syndrome, type I; orofaciodigital syndrome 1; orofaciodigital syndrome type1
Parent terms: is a X-linked dominant disease; is a orofaciodigital syndrome
